# Streptococcal toxic shock syndrome

Organism: Homo sapiens
Source: DisGeNET, all sources
Class: Disease or Syndrome

Score below 0.1, mostly text-mined (16):
GAST GALNS PAGR1 HLA-DRB1 KCNMA1 RBM45 CALR DPP4 LRRC32 GCLC HCCS RAB3IL1 TRIM21 UGCG LAP MYOM2

UMLS: C0343532
